# collagen fibril binding

Organism: Homo sapiens
Source: Gene Ontology annotations
Aspect: molecular function
Evidence codes: IDA direct assay

Binding to a collagen fibril.

Genes annotated directly (3):
- AMBP (alpha-1-microglobulin/bikunin precursor): enables, IDA PMID:22096585
- CHADL (chondroadherin like): enables, IDA PMID:25451920
- TNXB (tenascin XB): enables, IDA PMID:16278880

Identifier: GO:0098633
Parent terms: is a extracellular matrix binding
